Hemorrhagic Destruction of the Brain, Subependymal Calcification, and Cataracts
Rattus norvegicus, Rat Genome Database disease ontology annotations

Identifier: DOID:9002502
Synonyms: HDBSCC; JAM3-RELATED CONDITION; PORENCEPHALY-MICROCEPHALY-BILATERAL CONGENITAL CATARACT SYNDROME
Parent terms: is a calcinosis; is a hemorrhagic disease; is a cataract
Evidence codes: ISO sequence orthology

Genes annotated directly (1):
- Jam3 (junctional adhesion molecule 3): ISO from OMIM; ISO from ClinVar PMID:21109224
